Gene list: nuclease activity (GO:0004518)
Species: Caenorhabditis elegans
Database: WormEnrichr library GO Molecular Function 2018
Set type: genes annotated to a Gene Ontology molecular function

Genes (11):
- smg-6 (PIN domain-containing protein;PINc domain-containing protein)
- mre-11 (Double-strand break repair protein mre-11)
- crn-2 (Deoxyribonuclease TATDN1)
- jkk-1 (Dual specificity mitogen-activated protein kinase kinase jkk-1)
- cyn-13 (Peptidyl-prolyl cis-trans isomerase;Peptidyl-prolyl cis-trans isomerase E)
- tsn-1 (Staphylococcal nuclease domain-containing protein 1)
- dis-3 (putative exosome complex exonuclease RRP44)
- cps-6 (Endonuclease G, mitochondrial)
- crn-4 (3'-5' exonuclease crn-4)
- smg-5 (PIN domain-containing protein)
- smg-7 (DNA/RNA-binding domain-containing protein)
